Transcription factor: SIRT6 (sirtuin 6) (part 1 of 2)
Species: Homo sapiens
Database: TFLink, small- and large-scale evidence

Targets (4171):
AAAS, AAGAB, AAK1, AAMDC, AARD, AARS1, AASS, AATF, ABCA2, ABCA7, ABCB1, ABCB8, ABCC10, ABCC3, ABCC6, ABCD1, ABHD11, ABHD12, ABHD14A, ABHD14A-ACY1, ABHD14B, ABHD16A, ABHD17A, ABHD5, ABHD8,
ABL2, ABT1, ACAA1, ACACA, ACADM, ACADSB, ACAP3, ACAT2, ACBD3, ACBD4, ACBD5, ACBD6, ACLY, ACOX1, ACP1, ACP2, ACSBG2, ACSL4, ACSM2B, ACSM3, ACSS1, ACTG1, ACTL10, ACTMAP, ACTN1,
ACTR2, ACVR1, ACVR2B, ACY1, ACYP1, ACYP2, ADAM15, ADAM29, ADAM30, ADAM32, ADAMTS12, ADAMTS14, ADAMTS3, ADAMTS6, ADAMTS8, ADAMTSL5, ADAP1, ADAP2, ADAR, ADARB1, ADAT1, ADAT2, ADCK2, ADCK5, ADCY2,
ADCY6, ADCY7, ADGRG1, ADGRG6, ADGRV1, ADHFE1, ADIPOR2, ADK, ADM, ADNP, AFAP1, AFDN, AFF4, AFG1L, AFG2A, AFG2B, AFG3L2, AGAP3, AGBL3, AGBL5, AGER, AGFG2, AGL, AGO3, AGPAT2,
AGPAT3, AGPAT4, AGPS, AGTPBP1, AHCTF1, AHCY, AHCYL1, AHCYL2, AHI1, AHNAK, AHSA1, AHSA2P, AIDA, AIFM2, AIFM3, AIM2, AIMP1, AIRE, AIRIM, AJM1, AK2, AK4, AKAP10, AKAP13, AKAP8,
AKAP9, AKIRIN2, AKR1B1, AKR1E2, AKR7A2, AKT1S1, AKT2, ALB, ALDH18A1, ALDH1A2, ALDH3B1, ALDOA, ALG1, ALG14, ALG5, ALKBH6, ALPK1, AMBP, AMD1, AMH, AMHR2, AMIGO3, AMPD1, AMPD2, AMPD3,
AMZ2, ANAPC1, ANAPC11, ANAPC15, ANAPC16, ANAPC2, ANAPC5, ANAPC7, ANG, ANGEL2, ANK3, ANKFN1, ANKHD1, ANKLE2, ANKRD10, ANKRD11, ANKRD12, ANKRD13A, ANKRD13C, ANKRD13C-DT, ANKRD23, ANKRD39, ANKRD55, ANKRD6, ANKS1B,
ANLN, ANO10, ANP32B, ANTKMT, ANTXR2, ANTXRL, ANXA2, ANXA2R, ANXA4, AP1AR, AP1G2, AP1M1, AP1S2, AP2A1, AP2A2, AP2B1, AP3M1, AP3M2, AP3S2, AP4B1, AP4E1, AP4M1, APBA3, APC2, APEX2,
APOE, APOL2, APOM, APP, APTX, AQP10, AQP8, AQR, ARAP1, ARAP3, ARF4, ARFGAP2, ARFGEF1, ARFIP1, ARFRP1, ARG2, ARHGAP20, ARHGAP35, ARHGAP39, ARHGAP4, ARHGAP45, ARHGAP5, ARHGAP9, ARHGDIA, ARHGDIG,
ARHGEF11, ARHGEF17, ARHGEF19, ARHGEF2, ARHGEF39, ARHGEF4, ARID1A, ARID1B, ARID3B, ARID4B, ARIH1, ARL15, ARL2, ARL2-SNX15, ARL2BP, ARL5B, ARL6IP1, ARMH1, ARPC1A, ARPC1B, ARPC3, ARPC4-TTLL3, ARPC5L, ARPP21, ARRDC2,
ARRDC3, ARSK, ART3, ASAP2, ASB1, ASB13, ASB16, ASB3, ASF1A, ASH2L, ASIC1, ASNS, ASXL1, ASXL2, ATAD3A, ATAT1, ATF4, ATF5, ATF7IP, ATG101, ATG13, ATG3, ATG4B, ATG4C, ATG5,
ATG7, ATL2, ATL3, ATM, ATMIN, ATN1, ATOSB, ATOX1, ATP11A, ATP13A1, ATP13A4, ATP1A1, ATP1B1, ATP1B3, ATP2A2, ATP2A3, ATP2B4, ATP2C1, ATP4A, ATP5F1D, ATP5F1E, ATP5MC1, ATP5MC2, ATP5MF, ATP5MF-PTCD1,
ATP5PF, ATP5PO, ATP6AP1L, ATP6V0A1, ATP6V0B, ATP6V1E1, ATP6V1F, ATP7B, ATP8B3, ATP8B4, ATRIP, ATXN1L, ATXN2, ATXN2L, ATXN7L1, ATXN7L2, AUNIP, AURKA, AURKAIP1, AUTS2, AXIN1, AXIN2, AXL, AZIN1, B3GALNT1,
B3GALNT2, B3GALT4, B3GALT5, B3GALT6, B3GNT2, B3GNT9, B4GAT1, B9D2, BABAM1, BACE2, BACH1, BACH2, BAD, BAG6, BAIAP2, BANF1, BAP18, BATF2, BATF3, BAX, BAZ2A, BAZ2B, BBC3, BBS1, BBS10,
BCAN, BCAP29, BCAR3, BCKDHA, BCKDK, BCL11A, BCL2, BCL3, BCL7B, BCLAF1, BCLAF3, BECN1, BET1L, BGLAP, BHLHE40, BICD2, BICRAL, BIK, BIRC3, BIRC5, BKGD, BLMH, BLTP2, BLVRB, BLZF1,
BMP1, BMP2K, BMX, BOD1, BOD1L1, BOLA1, BOLA3, BPNT1, BPTF, BRD2, BRD8, BRI3, BRICD5, BRINP3, BRIP1, BRMS1, BROX, BSDC1, BSG, BST2, BTBD10, BTBD2, BTD, BTF3, BTG1,
BTK, BTN2A1, BTN2A2, BTN3A3, BTNL8, BUB1, BUD13, BUD31, BZW1, BZW2, C11orf91, C11orf96, C11orf98, C12orf43, C12orf76, C15orf61, C16orf95, C17orf67, C18orf32, C19orf38, C19orf44, C19orf47, C19orf48P, C19orf53, C1D,
C1GALT1, C1GALT1C1, C1orf159, C1orf167, C1orf174, C1orf226, C1orf56, C1orf74, C1QTNF12, C2, C20orf144, C21orf58, C21orf91, C22orf23, C22orf39, C2CD2L, C2orf42, C2orf92, C3orf86P, C4orf33, C5AR2, C5orf15, C6orf136, C6orf52, C6orf62,
C6orf89, C8G, C8orf33, C8orf44, C9orf50, CA13, CA14, CA5B, CACNA2D2, CACNB3, CACTIN, CACYBP, CAGE1, CALCOCO1, CALML4, CALR, CAMK1, CAMK2D, CAMK2N1, CAMSAP1, CAMSAP2, CAMTA2, CAND2, CANT1, CANX,
CAP1, CAPN3, CAPNS1, CAPS, CAPZA1, CARD14, CARD9, CARF, CARS2, CASKIN2, CASP6, CASP7, CASP9, CATIP, CATSPERD, CATSPERH, CATSPERQ, CATSPERT, CBFA2T3, CBFB, CBLL1, CBX3, CBX5, CBX8, CC2D1B,
CCAR1, CCAR2, CCDC107, CCDC124, CCDC137, CCDC142, CCDC148, CCDC157, CCDC169, CCDC170, CCDC171, CCDC18, CCDC186, CCDC187, CCDC24, CCDC25, CCDC27, CCDC28B, CCDC30, CCDC32, CCDC43, CCDC50, CCDC57, CCDC59, CCDC7,
CCDC78, CCDC8, CCDC80, CCDC85B, CCDC91, CCDC97, CCDC9B, CCER2, CCKAR, CCL24, CCL25, CCN5, CCNB1IP1, CCNC, CCND3, CCNDBP1, CCNF, CCNL1, CCNL2, CCPG1, CCSAP, CCT2, CCT6A, CD151, CD2BP2,
CD37, CD46, CD6, CD68, CDAN1, CDC123, CDC14A, CDC20B, CDC34, CDC40, CDC42BPA, CDC42BPB, CDC42EP4, CDC42SE1, CDC42SE2, CDC45, CDC6, CDH22, CDH23, CDH24, CDHR1, CDHR5, CDK10, CDK11A, CDK12,
CDK5, CDK5R1, CDK6, CDK9, CDKAL1, CDKL1, CDKL3, CDKL4, CDKL5, CDNF, CDON, CDT1, CEACAM19, CEBPG, CELF1, CELF5, CELSR3, CEMIP, CENPBD1P, CENPC, CENPK, CENPL, CENPN, CENPO, CENPP,
CENPU, CEP135, CEP15, CEP162, CEP170, CEP41, CEP43, CEP44, CEP57, CEP70, CEP78, CEP95, CERS2, CERT1, CETN1, CFAP206, CFAP221, CFAP251, CFAP276, CFAP298, CFAP298-TCP10L, CFAP410, CFAP45, CFAP61, CFAP97,
CFL1, CFLAR, CGGBP1, CHAF1A, CHCHD2, CHCHD3, CHD1, CHD1L, CHD2, CHD6, CHD8, CHD9, CHEK1, CHEK2, CHID1, CHIT1, CHKA, CHLSN, CHMP2A, CHMP4A, CHMP4C, CHP2, CHRM1, CHRNB2, CHST12,
CHTOP, CIB4, CIMIP5, CIP2A, CIRBP, CIROP, CISD2, CISH, CKAP2L, CKLF, CKLF-CMTM1, CKS2, CLASP1, CLASRP, CLCC1, CLCN6, CLCN7, CLCNKA, CLDN5, CLDN6, CLDND1, CLDND2, CLEC4M, CLIC3, CLIP1,
CLIP2, CLK3, CLN3, CLN5, CLN8, CLNS1A, CLP1, CLPB, CLPTM1, CLPX, CLSPN, CLTA, CLTC, CMBL, CMC2, CMIP, CMTM3, CNBP, CNIH2, CNIH3, CNN1, CNNM3, CNNM4, CNOT1, CNOT10,
CNOT11, CNOT2, CNOT7, CNP, CNPY2, CNRIP1, CNTD1, CNTNAP2, CNTROB, COA1, COA5, COA7, COASY, COBLL1, COG1, COG3, COG4, COG5, COG8, COL11A2, COL20A1, COL9A2, COL9A3, COMMD1, COMMD10,
COMMD3, COMMD3-BMI1, COMMD9, COMT, COMTD1, COPB1, COPG1, COPS2, COPZ1, COQ2, COQ4, COQ5, COQ9, COTL1, COX11, COX20, COX5B, COX6B1, COX7A2L, COX7C, COX8A, COXFA4, CP, CPED1, CPLANE2,
CPNE1, CPQ, CPSF1, CPSF6, CPT1C, CRACR2B, CRADD, CRAT, CRB1, CRCP, CREB3L2, CREBL2, CREBZF, CREG1, CRELD1, CRHR1, CRIPAK, CRIPT, CRISP3, CRK, CRKL, CRNKL1, CRTAP, CRYZ, CRYZL1,
CS, CSAD, CSDE1, CSE1L, CSF3R, CSKMT, CSMD1, CSMD2, CSNK1A1, CSNK1D, CSNK2A1, CSNK2B, CSPG5, CSRNP1, CSTF2T, CT55, CTC1, CTCFL, CTDSP1, CTH, CTNNAL1, CTNNB1, CTPS1, CTSL, CTTN,
CTTNBP2, CTXN1, CUL4B, CUL7, CUL9, CUTA, CUX1, CWC25, CWC27, CXCL2, CXCR6, CXXC1, CYB5R1, CYB5R4, CYB5R5, CYBA, CYBC1, CYBRD1, CYP1A1, CYP26A1, CYP27B1, CYP2A6, CYP2E1, CYP3A5, CYP4F8,
CYP51A1, CYREN, CYSTM1, CYTH1, CZIB, DAAM1, DAGLB, DAP, DAPK1, DAPK3, DAXX, DAZAP1, DAZAP2, DBP, DBT, DCAF10, DCAF12, DCAF4, DCAF8, DCAKD, DCDC2, DCLRE1B, DCLRE1C, DCP1B, DCP2,
DCPH1, DCTN2, DCTN4, DCTPP1, DCUN1D4, DDAH2, DDB1, DDB2, DDHD2, DDIT3, DDIT4, DDOST, DDR1, DDX11, DDX18, DDX19B, DDX25, DDX39B, DDX3X, DDX46, DDX49, DDX51, DDX54, DDX59, DEAF1,
DECR1, DEDD, DEF8, DEK, DELE1, DENND4A, DENND4B, DENR, DEPDC1B, DESI2, DET1, DEUP1, DFFB, DGAT2, DGCR8, DGKA, DGKE, DGKI, DGKQ, DGLUCY, DHPS, DHX29, DHX30, DHX34, DHX36,
DIABLO, DIP2A, DIRAS1, DLAT, DLD, DLG4, DLG5, DLGAP4, DLL3, DLST, DMAC2, DMAP1, DMPK, DMWD, DMXL2, DNA2, DNAAF1, DNAAF3, DNAAF4, DNAJA3, DNAJB13, DNAJB14, DNAJB6, DNAJC2, DNAJC24,
DNAJC28, DNAJC3, DNAJC5, DNAJC5G, DNAJC8, DNAJC9, DNASE1L2, DNLZ, DNM1, DNM1L, DNM2, DNM3, DNMT1, DNPEP, DNPH1, DNTTIP2, DOCK7, DOHH, DOK4, DONSON, DPCD, DPH2, DPH7, DPM2, DPP3,
DPP8, DPP9, DPYSL2, DR1, DRC11L, DRC5, DRG1, DROSHA, DSCC1, DSEL, DST, DSTYK, DUS3L, DUSP10, DUSP12, DUSP19, DUSP22, DUXB, DVL2, DVL3, DXO, DYM, DYNC1I2, DYNC1LI1, DYNC1LI2,
DYNC2I1, DYNC2I2, DYNLRB1, DYNLT2B, DYNLT5, DYRK4, DZANK1, DZIP3, E2F3, E2F4, E2F6, E4F1, EBAG9, ECE1, ECHDC2, ECM1, ECRG4, EDC4, EDDM13, EDEM1, EDEM3, EDRF1, EEF1A1, EEF1AKMT1, EEF1AKMT2,
EEF1AKMT3, EEF1D, EEF1G, EEF2, EEIG1, EFCAB12, EFCAB13, EFCAB6, EFCAB7, EFEMP2, EFHC1, EFL1, EFTUD2, EGLN3, EGR1, EHBP1L1, EHD1, EHMT1, EI24, EIF1AD, EIF2A, EIF2AK3, EIF2B1, EIF2B5, EIF2D,
EIF3A, EIF3F, EIF3H, EIF3I, EIF3L, EIF4A1, EIF4A2, EIF4B, EIF4EBP3, EIF4ENIF1, EIF4G1, EIF4G2, EIF5, EIF5A2, EIF6, ELAPOR1, ELAVL4, ELK1, ELK3, ELL3, ELMO1, ELMOD3, ELOB, ELOC, ELOF1,
ELP2, ELP4, ELP6, EMC2, EMC3, EMC4, EMC7, EME1, EME2, EMILIN2, EML2, ENC1, ENKD1, ENKUR, ENO3, ENOPH1, ENOSF1, ENPP3, ENTPD4, ENTR1, ENY2, EOLA1, EP400P1, EPAS1, EPB41L1,
EPB41L2, EPB42, EPC1, EPHB4, EPHB6, EPHX3, EPN1, EPN3, EPS15, EPS8, EPS8L1, ERAL1, ERBIN, ERC1, ERCC1, ERCC6, ERCC8, EREG, ERF, ERGIC2, ERI3, ERICH1, ERLIN2, ERMAP, ERO1B,
ERP29, ERRFI1, ESD, ESRRB, ESYT1, ESYT2, ETAA1, ETF1, ETS2, ETV3, ETV6, EVA1B, EVI5, EXD2, EXO1, EXOC3L1, EXOC4, EXOC7, EXOG, EXOSC10, EXOSC3, EXOSC6, EXOSC7, EXOSC8, EYA3,
EZR, F11R, F2RL3, FAAP20, FAAP24, FABP3, FABP5, FADS1, FADS3, FAHD2A, FAIM, FAM114A2, FAM117A, FAM120A, FAM120AOS, FAM131A, FAM13A, FAM149A, FAM149B1, FAM167A, FAM167B, FAM168A, FAM174B, FAM174C, FAM181B,
FAM185A, FAM193B, FAM194C, FAM199X, FAM216A, FAM222B, FAM228B, FAM229B, FAM234B, FAM32A, FAM53A, FAM76B, FAN1, FANCA, FANCD2OS, FANCM, FARS2, FASTK, FASTKD1, FASTKD3, FASTKD4, FASTKD5, FBH1, FBLN7, FBRS,
FBXL12, FBXL13, FBXL14, FBXL15, FBXL16, FBXL19, FBXL5, FBXL6, FBXL9P, FBXO15, FBXO21, FBXO22, FBXO24, FBXO28, FBXO38, FBXO4, FBXO42, FBXO5, FBXW11, FBXW2, FCGRT, FCHO1, FCHO2, FCRLB, FDFT1,
FDX2, FDXR, FEN1, FER, FERMT3, FERRY3, FES, FGF5, FGFR1OP2, FHAD1, FHIP2B, FHL2, FIBP, FIRRM, FKBP8, FKRP, FKTN, FLAD1, FLCN, FLI1, FLOT1, FLOT2, FLYWCH2, FMC1, FMNL1,
FMR1, FN3K, FNBP1, FNBP4, FNDC3A, FNTA, FOCAD, FOSB, FOXJ1, FOXJ3, FOXP2, FOXRED1, FRA10AC1, FREY1, FRMD4A, FRMD8, FRMPD2, FRS3, FRYL, FSCN1, FSCN2, FSTL3, FTL, FTSJ3, FUCA2,
FURIN, FUS, FYRD1, FZD1, FZD7, G0S2, G3BP2, G6PC3, G6PD, GABARAP, GABBR2, GABPA, GABPB2, GABRE, GAD1, GADD45G, GAK, GAL3ST1, GALK1, GALK2, GALM, GALNS, GALNT1, GALNT10, GALNT11,
GALNT12, GALNT2, GALNT5, GALNTL5, GALT, GAPDH, GARNL3, GARRE1, GARS1, GAS2, GAS2L1, GATA2, GATB, GATM, GBA1, GBE1, GCA, GCHFR, GCN1, GCNT2, GDAP2, GDF15, GDPD1, GDPD2, GDPGP1,
GEM, GEMIN6, GEN1, GET1, GET4, GFER, GFI1, GFI1B, GFM2, GFOD1, GFPT1, GGA1, GGA3, GGNBP2, GGPS1, GID8, GINS3, GIPC1, GIT1, GJC1, GK, GLA, GLDN, GLI1, GLIS2,
GLRX3, GLT8D2, GLTPD2, GLUD1, GLUL, GMFB, GMIP, GMNN, GMPPA, GMPPB, GNAI2, GNAS, GNAT2, GNAZ, GNB1L, GNB3, GNG13, GNG3, GNG5, GNL1, GNPDA1, GNPDA2, GOLGA1, GOLGA2, GOLGA4,
GOLGA8A, GORASP2, GOSR1, GOT1, GPAA1, GPAM, GPAT4, GPATCH4, GPBP1L1, GPC5, GPI, GPM6B, GPN2, GPN3, GPR107, GPR137, GPR161, GPR19, GPR37L1, GPSM3, GRAMD1A, GRAMD2A, GRB10, GRB14, GRB7,
GRHPR, GRIN2D, GRK2, GRK5, GRN, GSAP, GSDMB, GSDME, GSE1, GSK3A, GSK3B, GSR, GSS, GSTCD, GTF2B, GTF2F1, GTF2H1, GTF2H3, GTF2H4, GTF2IRD1, GTF3C2, GTF3C5, GTPBP2, GTPBP3, GUCY2C,
GULP1, GUSB, GYG1, GYS1, GZMM, H1-2, H1-3, H2AC11, H2AC12, H2AC20, H2AC21, H2AC4, H2AC6, H2AC7, H2AX, H2AZ2, H2BC11, H2BC12, H2BC13, H2BC14, H2BC15, H2BC17, H2BC18, H2BC21, H2BC4,
H2BC5, H2BK1, H3C1, H4C1, HACD2, HACL1, HADHA, HAGHL, HAPLN3, HARBI1, HARS1, HARS2, HAT1, HAUS3, HAUS7, HAUS8, HAX1, HBB, HBD, HCFC1, HCFC1R1, HCFC2, HCN1, HCN3, HDAC10,
HDAC11, HDAC4, HDAC7, HDAC9, HDGF, HDHD5, HDLBP, HEATR1, HECTD3, HECTD4, HELQ, HELZ, HEMK2, HEPH, HERC1, HERC4, HERPUD1, HES1, HES2, HES4, HEXB, HEXIM1, HEXIM2, HEYL, HGH1,
HGSNAT, HIBCH, HID1, HIGD1B, HIGD2A, HILPDA, HIPK1, HIRA, HIVEP1, HIVEP3, HJV, HK1, HK2, HK3, HKDC1, HLA-DMA, HLCS, HM13, HMCES, HMGA1, HMGB1, HMGB2, HMGB3, HMGCL, HMGCR,
HMGN2, HMMR, HMOX2, HMX3, HNF4G, HNRNPA1, HNRNPA3, HNRNPAB, HNRNPD, HNRNPH1, HNRNPH2, HNRNPH3, HNRNPK, HNRNPL, HNRNPR, HNRNPU, HNRNPUL1, HOMEZ, HOOK2, HOXB3, HOXB7, HOXB9, HP1BP3, HPF1, HRAS,
HRH1, HS2ST1, HS3ST2, HSCB, HSD11B1L, HSD11B2, HSD17B6, HSD17B8, HSD3B7, HSDL2, HSF2BP, HSP90AB1, HSP90B1, HSPA1A, HSPA1B, HSPA1L, HSPA6, HSPA8, HSPD1, HSPG2, HTR5A, HTRA2, HTT, HUWE1, HYAL3,
HYI, IARS1, IBTK, ICAM2, ICAM4, ICAM5, ICE1, ID1, ID2, IDH1, IDH2, IFI30, IFITM3, IFRD1, IFT172, IFT38, IFT46, IFT56, IGF1, IGF2BP1, IGF2BP2, IGF2BP3, IGLJ3, IGLV1-47, IGLV3-21,
IGLV4-3, IGLV5-48, IGSF9, IK, IKZF4, IKZF5, IL10RB, IL15, IL17D, IL1R2, IL4I1, IL4R, IL5RA, IL6ST, ILDR2, ILF2, ILF3, ILKAP, ILRUN, IMMP1L, IMMP2L, IMP3, IMP4, IMPA1, IMPA2,
IMPACT, IMPDH1, IMPDH2, INAFM1, INCENP, ING1, ING3, ING4, ING5, INO80, INO80C, INPP5E, INSIG2, INTS10, INTS12, INTS14, INTS3, INTS6, INTS6L, INTS8, IP6K2, IPO11, IPO5, IPO8, IQANK1,
IQCH, IQGAP1, IRF2BP1, IRF2BP2, IRF7, IRX2-DT, ISCU, ISG15, ISG20, ISG20L2, ISOC2, IST1, ISY1, ISYNA1, ITGA3, ITGA5, ITGA6, ITGA7, ITGB3BP, ITGB5, ITK, ITM2C, ITPR1, ITPRIP, ITSN1,
ITSN2, IZUMO1, JADE2, JAKMIP2, JAM2, JMJD1C, JMJD4, JMJD8, JOSD1, JOSD2, JSRP1, JUNB, KAAG1, KANSL1, KANSL3, KAT2B, KAT5, KAT7, KAZALD1, KBTBD2, KCNAB1, KCNC3, KCND1, KCNH3, KCNJ2,
KCNJ4, KCNK1, KCNK16, KCNMB3, KCNN4, KCTD11, KCTD14, KCTD2, KCTD5, KCTD7, KDELR1, KDM1A, KDM3A, KDM3B, KDM5B, KEL, KGD4, KHDC4, KIAA0319, KIAA0319L, KIAA0513, KIAA0753, KIAA1191, KIAA1328, KIAA1586,
KIAA1755, KIAA1958, KIDINS220, KIF20A, KIF22, KIN, KLC1, KLC4, KLF10, KLF11, KLF16, KLF6, KLHDC2, KLHDC3, KLHDC4, KLHL10, KLHL11, KLHL20, KLHL22, KLHL27, KMT2D, KMT2E, KMT5B, KNL1, KNOP1,
KNSTRN, KNTC1, KPNA2, KPNA4, KPNB1, KRABD2, KRABD5, KRR1, KRT15, KRT8, KRTCAP2, KRTCAP3, KSR1, KTI12, L3MBTL1, LAGE3, LAMB1, LAMB2, LAMP1, LAMTOR1, LARP1B, LARP4B, LARP7, LASP1, LAT2,
LAX1, LBHD1, LBX1, LCAT, LCE1F, LCE6A, LCK, LCLAT1, LCMT2, LCORL, LCP2, LDAH, LDB1, LDLR, LDLRAP1, LEAP2, LEF1, LEMD2, LEMD3, LENEP, LGALS8, LHB, LHFPL2, LHFPL4, LHX3,
LIAS, LIG3, LIMA1, LIMD1, LIN7C, LIPH, LIPT2, LLPH, LMAN1, LMBR1, LMBRD2, LMNTD2, LMO7, LMOD2, LNPEP, LNX1, LOC112694756, LONP1, LPAR1, LPCAT4, LPIN2, LPXN, LRBA, LRCH3, LRCH4,
LRFN4, LRG1, LRGUK, LRP2BP, LRP3, LRP6, LRP8, LRPPRC, LRRC14, LRRC23, LRRC24, LRRC28, LRRC37A3, LRRC47, LRRC57, LRRC61, LRRC73, LRRC8A, LRRC8D, LRSAM1, LRTOMT, LSG1, LSM14A, LSM8, LSMEM1,
LSR, LTA4H, LTAP1, LTB, LTC4S, LTK, LTN1, LTO1, LTV1, LUC7L, LUC7L2, LURAP1, LUZP1, LY6G6F, LYN, LYPD5, LYPLA2, LYPLAL1, LYRM4, LYSMD1, LYSMD2, LYZL6, LZTR1, LZTS2, MACF1,
MAD2L1BP, MADCAM1, MADD, MAEA, MAF1, MAGI1, MAGI2, MAGOH, MALSU1, MAMDC4, MAN1B1, MAN2A1, MAN2A2, MANBAL, MANEAL, MAP1LC3B, MAP1LC3B2, MAP1S, MAP2, MAP2K5, MAP2K7, MAP3K10, MAP3K12, MAP3K6, MAP4K3,
MAP4K4, MAP7D3, MAPDA, MAPK1, MAPK11, MAPK14, MAPK6, MAPK8, MAPKAP1, MAPKAPK2, MAPKAPK3, MAPKBP1, MAPT, MARCHF2, MARCHF3, MARCHF6, MARK2, MAST4, MASTL, MAT2A, MAT2B, MATCAP1, MATN2, MATR3, MAZ,
MBD3, MBD3L1, MBD6, MBIP, MBLAC2, MBNL1, MBOAT2, MBOAT7, MBTD1, MBTPS1, MBTPS2, MC1R, MCCC1, MCCC2, MCCD1, MCFD2, MCL1, MCM2, MCM3, MCM3AP, MCM7, MCM9, MCRIP2, MCTS1, MDH1,
MDN1, MDP1, MECP2, MECR, MED10, MED12, MED13, MED15, MED16, MED18, MED21, MED22, MED23, MED24, MED26, MED28, MED29, MED7, MEF2A, MEIS2, MEPCE, MESP1, MEST, METRN, METTL1,
METTL15, METTL18, METTL21A, METTL25, METTL26, METTL2A, METTL2B, METTL4, MEX3B, MFAP3, MFHAS1, MFN1, MFN2, MFSD1, MFSD11, MFSD2B, MGA, MGAT1, MGAT2, MGAT4C, MGAT5, MGST3, MIA, MIA3, MIB1,
MIB2, MICAL2, MICAL3, MICALL2, MICB, MICOS13, MID1IP1, MIEF1, MIF4GD, MIIP, MINDY1, MINDY3, MIOX, MIS18A, MISO1, MISP3, MITD1, MITF, MKKS, MKLN1, MKNK1, MKNK2, MKRN3, MLF2, MLLT10,
MMEL1, MMS19, MNAT1, MNMIP1, MNT, MORF4L1, MORN1, MORN2, MOV10, MPC1, MPC2, MPHOSPH10, MPHOSPH9, MPIG6B, MPND, MPPE1, MPRIP, MPV17, MRAP2, MRFAP1L1, MRI1, MRM1, MRM2, MRNIP, MROH6,
MROH8, MRPL1, MRPL12, MRPL13, MRPL15, MRPL16, MRPL18, MRPL19, MRPL2, MRPL20, MRPL27, MRPL30, MRPL32, MRPL33, MRPL34, MRPL35, MRPL36, MRPL37, MRPL38, MRPL4, MRPL40, MRPL42, MRPL44, MRPL45, MRPL47,
MRPL50, MRPL52, MRPL53, MRPL54, MRPL9, MRPS11, MRPS15, MRPS16, MRPS17, MRPS18B, MRPS18C, MRPS25, MRPS26, MRPS27, MRPS28, MRPS33, MRPS35, MRPS6, MSANTD4, MSH4, MSH5, MSMP, MSS51, MST1R, MSTO1,
MT-CYB, MT-ND1, MT-ND4, MT-ND6, MTBP, MTCH2, MTERF1, MTERF2, MTERF3, MTERF4, MTF2, MTFR2, MTG2, MTHFD1L, MTHFD2L, MTHFR, MTHFS, MTIF2, MTIF3, MTMR14, MTMR2, MTMR7, MTMR9, MTNAP1, MTOR
